# Bone marrow hypocellularity

Organism: Homo sapiens
Source: DisGeNET, all sources
Class: Finding

Score 0.3 or more (18):
- BRCA2 (BRCA2 DNA repair associated)
- FANCF (FA complementation group F)
- FANCI (FA complementation group I)
- BRIP1 (BRCA1 interacting DNA helicase 1)
- MYSM1 (Myb like, SWIRM and MPN domains 1)
- DNAJC21 (DnaJ heat shock protein family (Hsp40) member C21)
- FANCA (FA complementation group A)
- FANCC (FA complementation group C)
- FANCD2 (FA complementation group D2)
- FANCE (FA complementation group E)
- FANCB (FA complementation group B)
- FANCG (FA complementation group G)
- RAD51C (RAD51 paralog C)
- FANCL (FA complementation group L)
- FANCM (FA complementation group M)
- PALB2 (partner and localizer of BRCA2)
- SLX4 (SLX4 structure-specific endonuclease subunit)
- EXOC3L2 (exocyst complex component 3 like 2)

Score 0.1 to 0.3 (46):
- FAS (Fas cell surface death receptor)
- FASLG (Fas ligand)
- CASP10 (caspase 10)
- DCC (DCC netrin 1 receptor)
- DKC1 (dyskerin pseudouridine synthase 1)
- ERCC4 (ERCC excision repair 4, endonuclease catalytic subunit)
- FLI1 (Fli-1 proto-oncogene, ETS transcription factor)
- GATA2 (GATA binding protein 2)
- IFNG (interferon gamma)
- IVD (isovaleryl-CoA dehydrogenase)
- LBR (lamin B receptor)
- NBN (nibrin)
- PARN (poly(A)-specific ribonuclease)
- PGM3 (phosphoglucomutase 3)
- PIGA (phosphatidylinositol glycan anchor biosynthesis class A)
- PRF1 (perforin 1)
- PRKCD (protein kinase C delta)
- RPL26 (ribosomal protein L26)
- RPS14 (ribosomal protein S14)
- RPS26 (ribosomal protein S26)
- SRP54 (signal recognition particle 54)
- SRP72 (signal recognition particle 72)
- TBXAS1 (thromboxane A synthase 1)
- TERC (telomerase RNA component)
- TERT (telomerase reverse transcriptase)
- TGFB1 (transforming growth factor beta 1)
- TTR (transthyretin)
- RASGRP1 (RAS guanyl releasing protein 1)
- MAD2L2 (mitotic arrest deficient 2 like 2)
- SF3B1 (splicing factor 3b subunit 1)
- TINF2 (TERF1 interacting nuclear factor 2)
- UBE2T (ubiquitin conjugating enzyme E2 T)
- FOXP3 (forkhead box P3)
- SBDS (SBDS ribosome maturation factor)
- DDX41 (DEAD-box helicase 41)
- RTEL1 (regulator of telomere elongation helicase 1)
- TET2 (tet methylcytosine dioxygenase 2)
- WRAP53 (WD repeat containing antisense to TP53)
- NOP10 (NOP10 ribonucleoprotein)
- NHP2 (NHP2 ribonucleoprotein)
- ACD (ACD shelterin complex subunit and telomerase recruitment factor)
- EFL1 (elongation factor like GTPase 1)
- USB1 (U6 snRNA biogenesis phosphodiesterase 1)
- CTC1 (CST telomere replication complex component 1)
- CLPB (ClpB family mitochondrial disaggregase)
- ERCC6L2 (ERCC excision repair 6 like 2)

UMLS: C1855710
